Organism: Homo sapiens
Source: Probes & Drugs

Targets (9):
- GLA (galactosidase alpha): biochemical pActivity 4.45
- HPGD (15-hydroxyprostaglandin dehydrogenase): biochemical pActivity 4.55
- NPC1 (NPC intracellular cholesterol transporter 1): biochemical pActivity 5.5
- KDM4E (lysine demethylase 4E): biochemical pActivity 4.5
- ALDH1A1 (aldehyde dehydrogenase 1 family member A1): biochemical pActivity 4.5
- SMN1 (survival of motor neuron 1, telomeric): biochemical pActivity 4.8
- RORC (RAR related orphan receptor C): biochemical pActivity 5.85
- GAA (alpha glucosidase): biochemical pActivity 4.47
- RAB9A (RAB9A, member RAS oncogene family): biochemical pActivity 5.5

Compound: WAY-311824
